Transcription factor: ZNF169 (zinc finger protein 169)
Species: Homo sapiens
Database: ChEA3 tissue library, urinary
Content: genes co-expressed with the factor in samples of this tissue

Co-expressed genes (300):
ZBTB8B, CRX, CTRC, KCNA7, AP4S1, ZNF716, ZNF674, MORN3, SAG, BEND2, TCEANC2, TSLIG3C, ZNF829, ZNF556, OR7D2, OPRD1, ZNF843, RP11-586D19.1, BCL2L14, NLRP12, ZBTB3, CA6, ZNF70, CIMIP5, IZUMO2,
ZNF273, ZNF793, FAM221A, PTGES3L, RP11-570L14.1, MTO1, MRPS17P1, CEACAM8, CTD-2521M24.4, PCDHA9, CASP16P, RP11-77H9.1, SLC24A4, TCF23, RP11-307A17.2, RP11-111M22.2, FRRS1L, C5AR2, RAD51D, CTB-134H23.3, ADGRD2, DMBT1L1, C1orf167, PRR23C, P2RX5-TAX1BP3,
ZNF382, KIR3DX1, DNAAF1, GOSR1, FAAP24, NPFFR1, CNBD2, AL354828.1, FAM227A, HINFP, ZNF483, C2orf81, TERB1, PDE12, SLC19A4P, SLC26A8, ABHD1, GPR82, TLCD2, SVOP, CCDC27, DHODH, DRAXIN, FCRL2, ASB18,
BCAS4, TBC1D27P, ELOCP33, CEP43, RP11-270M14.1, PAAF1, TAF8, ZNF99, MPLKIP, ZNF8, RPS6KA5, CIBAR1P2, RP11-286N22.8, SCAI, XPNPEP3, CACNA1A, HAMP, GFI1B, WDR31, MTND2P12, TMEM239, OTUD6A, DAND5, CDHR4, LRTOMT,
NKAP, RBM22P2, ZBTB25, RP11-809N15.3, FBXL18, CTC-539A10.7, NOS2P3, OR51E2, CFAP97D1, FBXO48, FAM9C, ZNF568, HMGB1P8, KCTD19, ZNF774, METTL21A, PABIR3, SLC60A2, AC111200.2, RP11-266L9.1, RNFT2, STKLD1, PRSS40A, MS4A10, SPATA21,
RP11-2I17.1, EFCAB11, CFAP107, TMEM266, GFOD2, ZNF765, ZC3H12D, CD300LG, AC105339.1, AL049794.1, DNAJC24, CHST6, IARS2P1, DFFB, ZBTB8A, CACNG8, LRRD1, SLC27A5, PDCD6IPP2, MYCBPAP, PSPN, C3orf62, A1BG, RP11-444E17.6, ZNF383,
SPP2, HAUS3, PRLHR, CTCFL, HOATZ, UQCRHL, SLC5A5, DNAH2, GRM6, POLN, SPN, ZKSCAN3, RP11-209M4.1, CA5A, PXMP4, NEK5, FLJ42102, RNF115, TLCD3B, IL12RB1, ZNF891, TSSC2, MAPKAPK5, CTD-3006G17.2, TCEANC,
BLOC1S6, ZNF665, TMEM236, IRGQ, AMD1P4, BRDT, HNRNPA1P54, GABPB2, FCAR, RILPL2, DNAJC5B, AGO3, AC074019.2, ZNF490, KRT42P, AACS, RPS6P20, BNIP3P28, LA16C-431H6.6, LCTL, SMYD4, RP11-44F14.1, CHST12, AC016712.1, CCL16,
UBXN2A, ZNF90P3, CCDC38, PSMG4, ZNF26, MOGAT3, LINC02210, MDS2, SLC36A3, ABC7-42404400C24.1, GK5, ZNF726, SLC25A45, CSF2RA, GTF2IP11, SLC13A5, ATP1B4, AC083899.1, RP11-386I23.1, CYP3A43, STRC, RP1-34L19.1, ZNF850, CYP2B7P, SV2C,
TTC16, MEFV, KCNJ14, ORC4, COX6B2, RBM28, USHBP1, ELMOD3, ZCCHC8, ZNF431, RP11-58E21.1, ZNF557, AP006285.1, AP006285.2, ECT2L, IHO1, IBA57, CYP1A2, ATP6V0A2, KLHL33, IZUMO1, ZNF492, CEP76, PIGL, MPIG6B,
CTD-3105H18.14, PRR19, MTPAP, THAP6, ZNF835, CIROZ, ATCAY, SLC52A1, NME6, MTND1P10, LETM2, FERRY3, WFDC8, CTD-2206N4.4, RP11-483G21.3, TRUB2, TMEM192, RP4-701O16.5, CCDC81, DNAAF6, NIBAN3, NANOGP1, TRPC5, RDH13, SLC25A16,
ZNF283, ZIM3, RP13-130D24.1, CSTL1, ATP1A4, RP3-499B10.3, GPR12, ZNF713, ZNF620, AP5S1, SNIP1, LYRM7, ZNF549, RP11-169L17.3, PRR27, ZNF639, MTND4P30, ZNF714, TYW5, TRAPPC2, DUSP28, RILPL1, WDR97, LRRC57, PCBD2
